Gene list: Neoplasms II NEOPLASM
Species: Homo sapiens
Database: Enrichr library UK Biobank GWAS v1
Set type: genes mapped to variants associated with a trait
Resource: https://www.ukbiobank.ac.uk/tag/gwas/

Genes (21):
- ACTRT3 (actin related protein T3)
- BMP4 (bone morphogenetic protein 4)
- CBFA2T2 (CBFA2/RUNX1 partner transcriptional co-repressor 2)
- DCAF4 (DDB1 and CUL4 associated factor 4)
- DEF8 (differentially expressed in FDCP 8 homolog)
- EFCAB6 (EF-hand calcium binding domain 6)
- FGFR2 (fibroblast growth factor receptor 2)
- MMP24 (matrix metallopeptidase 24)
- MRTFA (myocardin related transcription factor A)
- PIGU (phosphatidylinositol glycan anchor biosynthesis class U)
- PITPNB (phosphatidylinositol transfer protein beta)
- POGLUT3 (protein O-glucosyltransferase 3)
- POU5F1B (POU class 5 homeobox 1B)
- RALY (RALY heterogeneous nuclear ribonucleoprotein)
- RSAD2 (radical S-adenosyl methionine domain containing 2)
- SCGB1C1 (secretoglobin family 1C member 1)
- STN1 (STN1 subunit of CST complex)
- TERT (telomerase reverse transcriptase)
- TOX3 (TOX high mobility group box family member 3)
- TP53 (tumor protein p53)
- TTC28 (tetratricopeptide repeat domain 28)
